Organism: Mus musculus
Source: Mouse Genome Informatics, Mammalian Phenotype annotations of single-gene genotypes

Genes whose perturbation gives this phenotype (7):
- Itgb6 (integrin beta 6): Itgb6<tm1Des>/Itgb6<tm1Des> PMID:17353357
- Csf1r (colony stimulating factor 1 receptor): Csf1r<tm1Ers>/Csf1r<tm1Ers> PMID:16444257
- Cd207 (CD207 antigen): Cd207<tm2.1Mal>/Cd207<tm3.1(HBEGF/EGFP)Mal> PMID:15894281; Cd207<tm1(Hbegf/EGFP)Bjec>/Cd207<+> PMID:15897263
- Il34 (interleukin 34): Il34<tm1b(EUCOMM)Wtsi>/Il34<tm1b(EUCOMM)Wtsi> PMID:22729249
- Csf1 (colony stimulating factor 1 (macrophage)): Csf1<op>/Csf1<op> PMID:16444257
- Runx3 (runt related transcription factor 3): Runx3<tm1Yg>/Runx3<tm1Yg> PMID:14765120; Runx3<tm3.1Yg>/Runx3<tm3.1Yg> PMID:19233693
- Tgfb1 (transforming growth factor, beta 1): Tgfb1<tm1N>/Tgfb1<tm1N> PMID:17353357; Tgfb1<tm1Jmu>/Tgfb1<tm1Jmu> PMID:17353357; Tgfb1<tm1Rif>/Tgfb1<tm1Rif> PMID:19022904

Phenotype: absent Langerhans cell
absence of stellate dendritic cells of myeloid origin, that appear clear on light microscopy and has a dark-staining, indented nucleus and characteristic inclusions (Birbeck granules) in the cytoplasm; Langerhans cells are found principally in the stratum spinosum of the epidermis, but they also occur in other stratified epithelia and have been identified in the lung, lymph nodes, spleen, and thymus
Identifier: MP:0008118
Parent terms: is a decreased Langerhans cell number
